GO term: positive regulation of adaptive immune response based on somatic recombination of immune receptors built from immunoglobulin superfamily domains
Species: Gallus gallus
Database: Gene Ontology annotations
Description: Any process that activates or increases the frequency, rate, or extent of an adaptive immune response based on somatic recombination of immune receptors built from immunoglobulin superfamily domains. An example of this process is found in the Gnathostomata.
Identifier: GO:0002824
Parent terms: is a positive regulation of adaptive immune response; is a regulation of adaptive immune response based on somatic recombination of immune receptors built from immunoglobulin superfamily domains
Regulates: positively regulates adaptive immune response based on somatic recombination of immune receptors built from immunoglobulin superfamily domains
Child terms with annotated genes: positive regulation of T cell mediated immunity (22); positive regulation of B cell mediated immunity (11); positive regulation of T-helper 1 type immune response (6); helper T cell enhancement of adaptive immune response (1); positive regulation of T-helper 17 type immune response (8)
Aspect: biological process
Evidence codes: IEA electronic annotation

Genes annotated directly (1):
- PCASP1 (paracaspase 1): involved in, IEA

Further genes annotated to more specific terms (40):
- ARID5A (AT rich interactive domain 5A (MRF1-like))
- B2M (beta-2-microglobulin)
- BRD2 (bromodomain containing 2)
- CARD9 (caspase recruitment domain family member 9)
- CD1F (CD1F molecule)
- CD1G (CD1G molecule)
- CD226 (CD226 molecule)
- CD4 (CD4 molecule)
- CD81 (CD81 molecule)
- CLCF1 (cardiotrophin-like cytokine factor 1)
- DENND1B (DENN domain containing 1B)
- EP300 (E1A binding protein p300)
- FADD (Fas associated via death domain)
- FBXO38 (F-box protein 38)
- HMCES (5-hydroxymethylcytosine binding, ES cell specific)
- HSPD1 (heat shock protein family D (Hsp60) member 1)
- IL12A (interleukin 12A)
- IL12B (interleukin 12B)
- IL18R1 (interleukin 18 receptor 1)
- IL1RL2 (interleukin 1 receptor like 2)
- KLHL22 (kelch like family member 22)
- MSH2 (mutS homolog 2)
- NFKBIZ (NFKB inhibitor zeta)
- OPA1 (OPA1, mitochondrial dynamin like GTPase)
- PAXIP1 (PAX interacting protein 1)
- PLA2G4A (phospholipase A2 group IVA)
- PMS2 (PMS1 homolog 2, mismatch repair system component)
- PPP1R36 (protein phosphatase 1 regulatory subunit 36)
- PRKCQ (protein kinase C theta)
- PRKCZ (protein kinase C zeta)
- RIF1 (replication timing regulatory factor 1)
- RSAD2 (radical S-adenosyl methionine domain containing 2)
- SHLD2 (shieldin complex subunit 2)
- SHLD3 (shieldin complex subunit 3)
- TBX21 (T-box transcription factor 21)
- TFRC (transferrin receptor)
- TP53BP1 (tumor protein p53 binding protein 1)
- TRAF2 (TNF receptor associated factor 2)
- TRAF6 (TNF receptor associated factor 6)
- YWHAG (tyrosine 3-monooxygenase/tryptophan 5-monooxygenase activation protein gamma)
